microRNA set: GABPB2
Species: Homo sapiens
Database: miEAA, miRTarBase mature

microRNAs (26):
hsa-let-7b-5p, hsa-miR-1226-3p, hsa-miR-1229-3p, hsa-miR-1262, hsa-miR-191-3p, hsa-miR-192-5p, hsa-miR-2682-3p, hsa-miR-425-3p, hsa-miR-4252, hsa-miR-4701-3p, hsa-miR-4722-3p, hsa-miR-4733-3p, hsa-miR-498-5p, hsa-miR-542-3p, hsa-miR-5694, hsa-miR-6511a-3p, hsa-miR-6511b-3p, hsa-miR-661, hsa-miR-6727-3p, hsa-miR-6736-5p, hsa-miR-6742-3p, hsa-miR-6776-5p, hsa-miR-6781-3p, hsa-miR-6784-3p, hsa-miR-6862-3p,
hsa-miR-766-3p
